Set: dnajb12
Organism: Homo sapiens
Source: Harmonizome dataset GeneRIF Biological Term Annotations
Set type: biological term
Association: gene-biological term associations from literature-supported statements describing functions of genes
Measurement: association by literature curation
DnaJ (Hsp40) homolog, subfamily B, member 12. DNAJB12 belongs to the evolutionarily conserved DNAJ/HSP40 family of proteins, which regulate molecular chaperone activity by stimulating ATPase activity. DNAJ proteins may have up to 3 distinct domains: a conserved 70-amino acid J domain, usually at the N terminus; a glycine/phenylalanine (G/F)-rich region; and a cysteine-rich domain containing 4 motifs resembling a zinc finger domain (Ohtsuka and Hata, 2000 [PubMed 11147971]).[supplied by OMIM, Mar 2008] (NCBI Entrez Gene Database, 54788)

Genes (2):
- DNAJB12 (DnaJ heat shock protein family (Hsp40) member B12)
- DNAJB14 (DnaJ heat shock protein family (Hsp40) member B14)
